Organism: Rattus norvegicus
Source: Rat Genome Database disease ontology annotations
Evidence codes: ISO sequence orthology; ISS sequence or structural similarity

Genes annotated directly (1):
- Agps (alkylglycerone phosphate synthase): ISO from CTD; ISO from OMIM; ISO from ClinVar PMID:11152660; 1 more

Disease: rhizomelic chondrodysplasia punctata type 3
A rhizomelic chondrodysplasia punctata that has material basis in autosomal recessive inheritance of homozygous or compound heterozygous mutation in the AGPS gene on chromosome 2q31.2.
Identifier: DOID:0110853
Synonyms: AGPS deficiency; AGPS-RELATED CONDITION; alkyldihydroxyacetonephosphate synthase deficiency; alkylglycerone-phosphate synthase deficiency; RCDP3
Parent terms: is a rhizomelic chondrodysplasia punctata
